Organism: Homo sapiens
Source: Harmonizome dataset GO Biological Process Annotations 2015
Set type: biological process

Genes (33):
ADRA1B, AKT1, AKT2, ARPP19, C1QTNF2, DYRK2, EPM2AIP1, FOXO1, GCG, GCK, GPLD1, IGF1, IGF2, INS, INSR, IRS1, IRS2, KAT2A, KAT2B, PHKG2, PMAIP1, PPARA, PPARGC1A, PPP1R3G, PPP4R3A,
PPP4R3B, PTH, PTPN2, SORBS1, SRC, STK11, TCF7L2, WDR5

Gene set: positive regulation of glucose metabolic process
Any process that increases the rate, frequency or extent of glucose metabolism. Glucose metabolic processes are the chemical reactions and pathways involving glucose, the aldohexose gluco-hexose. (Gene Ontology, GO_0010907)
Link: http://amigo.geneontology.org/amigo/term/GO:0010907
